Organism: Aspergillus nidulans FGSC A4
Source: Gene Ontology annotations
Aspect: biological process
Evidence codes: IEA electronic annotation

Genes annotated directly (1):
- ANIA_08874 (dynamin-related GTPase DNM1): involved in, IEA

GO term: mitochondrial membrane fission
A process that is carried out at the cellular level which results in the separation of a single continuous mitochondrial membrane into two membranes and contributes to mitochondrial fission.
Identifier: GO:0090149
Synonyms: membrane fission involved in mitochondrial fission; mitochondrial membrane scission
Parent terms: is a membrane fission; part of mitochondrial fission
